Transcription factor: FOS (Fos proto-oncogene, AP-1 transcription factor subunit) (part 5 of 5)
Species: Homo sapiens
Database: UniBind robust binding sites
Method: ChIP-seq peaks with a well-placed motif match, within 1000 bases of a transcription start site; from most of the collection's experiments

Genes with a site, most supported first, continued:
CCDC144NL, SPECC1P2, EIF1P5, AC129926.2, LGALS9, LYRM9, ENSG00000266202, AC061975.8, ENSG00000266306, IFT20, ALDOC, PROCA1, SNORD42B, SNORD4B, SNORD42A, AC010761.1, AC010761.5, DHRS13, RPL21P123, ENSG00000264538, ENSG00000290928, ATAD5, RPS17P3, MIR4733, RN7SL45P,
MIR365BHG, ENSG00000265863, COPRS, SUZ12, ENSG00000264164, MYO1D-DT, ENSG00000266535, ENSG00000265125, CCL2, AC022706.1, AC015911.2, ENSG00000271013, RDM1, ARHGAP23, LOC101929494, EPOP, MIR4726, ENSG00000244086, ENSG00000265428, CDK12, ORMDL3, LRRC3C, AC090844.2, CSF3, WIPF2,
RARA-AS1, ENSG00000278918, KRT25, KRT14, ODAD4, HCRT, GHDC, ATP6V0A1, NAGLU, ENSG00000266929, MLX, ENSG00000267765, EZH1, CNTD1, COA3, RNU6-287P, RPL27, IFI35, LOC124904138, ENSG00000288909, RNU6-470P, ENSG00000267604, TMEM101, HROB, TMUB2,
ASB16-AS1, DBF4B, EFTUD2, DNAAF19, C1QL1, PLCD3, ACBD4, HEXIM2-AS2, KANSL1, ARL17B, TBKBP1, LRRC46, MRPL10, AC018521.7, HOXB-AS3, SNF8, ENSG00000289021, ZNF652, ZNF652-AS1, ITGA3, COL1A1, LRRC59, CACNA1G, LOC101927253, ENSG00000278963,
COIL, ENSG00000280233, MIR142, SUPT4H1, ENSG00000285897, GDPD1, DHX40, VMP1, PTRH2, ENSG00000267318, TBC1D3P1-DHX40P1, LOC105371848, USP32, SEPTIN7P12, LINC01999, PPM1D, RN7SL606P, LOC105371856, STRADA, SMARCD2, ICAM2, AC005803.1, ENSG00000265031, POLG2, CEP95,
ENSG00000270714, AMZ2P1, RPL36AP48, AC007448.3, LOC124904047, BPTF, ENSG00000237854, LOC124904048, ENSG00000291214, AMZ2, AC005332.1, LINC01483, LOC105371887, NAT9, SLC38A12, ATP5PD, KCTD2, JPT1, MYO15B, ERLN, RNU6-24P, ENSG00000267518, MIR636, ENSG00000280122, AC111170.1,
ENSG00000289922, USP36, CBX2, CBX8, GAA, CARD14, ENDOV, RNF213-AS1, ENSG00000213128, RPTOR, AC127496.5, BAIAP2-DT, RENO1, FAAP100, PPP1R27, AC145207.6, FASN, CLUL1, NDC80, METTL4, GAPLINC, ENSG00000177337, DLGAP1-AS3, RNU5F-3P, ENSG00000263627,
TXNDC2, AC006238.1, AP005271.1, NAPG, ENSG00000264503, AP001269.4, ENSG00000267480, AP005264.4, ENSG00000260302, PTPN2, AC006557.3, FRG2LP, RNU6-1021P, RNU6-1210P, LINC01444, MIB1, AC104961.1, AQP4-AS1, PCAT18, ENSG00000271238, PGDP1, AC009835.1, MAPRE2, ZSCAN30, ZNF271P,
AC011815.1, AC055840.1, AC100781.1, MIR924HG, RNU6-1131P, DYM, SNORD58A, ENSG00000266997, SKA1, ELAC1, ENSG00000267699, MEX3C, LINC01929, AC022031.1, ONECUT2, FECH, ATP8B1-AS1, AC105105.1, ZCCHC2, PHLPP1, VPS4B, SERPINB2, ENSG00000289131, CYB5A, ZNF516,
ZNF516-DT, ENSG00000266256, ENSG00000267287, CTDP1, CTDP1-DT, AC068473.5, TPGS1, ENSG00000266933, MED16, RNU6-9, ARID3A, CNN2, ARHGAP45, POLR2E, GPX4, NDUFS7, REEP6, PCSK4, ADAT3, SCAMP4, TIMM13, GADD45B, ENSG00000105694, ZNF555, ZNF57,
ZNF77, TLE2, GNA15, NCLN, LOC105372244, NFIC, FZR1, TEKTIP1, ENSG00000266959, ENSG00000279590, APBA3, ENSG00000267148, EEF2, SIRT6, ANKRD24, CHAF1A, UHRF1, VMAC, ENSG00000267314, RFX2, RFX2-AS1, ENSG00000284490, CRB3, TNFSF9, TRIP10,
GPR108, MIR6791, ENSG00000283679, FCER2, MARCHF2, ADAMTS10, ZNF558, MBD3L1, AC008734.2, OR7E25P, OR7E24, ZNF699, AC008742.1, MIR4322, S1PR2, ICAM1, ICAM4-AS1, CDC37, MIR1181, DNM2, MIR638, MIR199A1, MIR6886, SWSAP1, AC024575.1,
EPOR, ZNF69, ENSG00000257355, ZNF878, ZNF799, ENSG00000268744, MAN2B1, WDR83, MIR5684, PRDX2, THSD8, GCDH, SYCE2, MIR5695, DAND5, DCAF15, PRKACA, ENSG00000267147, DDX39A, NDUFB7, AKAP8L, ENSG00000269516, CYP4F3, CYP4F11, ENSG00000279198,
RAB8A, ENSG00000289330, AC008764.3, AC008764.7, ENSG00000279748, OCEL1, MRPL34, DDA1, BST2, BISPR, PGLS, PGLS-DT, B3GNT3, PDE4C, JUND, MIR3188, RN7SL513P, PGPEP1, FKBP8, KXD1, CRTC1, ARMC6, ENSG00000213999, SUGP1, MAU2,
ZNF506, ENSG00000267581, ZNF90, ZNF737, ENSG00000279404, ENSG00000289297, ZNF738, LOC105372321, AC123912.2, ZNF100, ZNF43, ZNF729, ZNF730, ENSG00000283201, AC092329.4, ZNF91, RPSA2, ERVE-5, ENSG00000283403, LOC100420587, PDCD5, RHPN2, SCGB2B2, ZNF792, MIR6887,
FFAR2, HSPB6, PROSER3, NFKBID, ALKBH6, ENSG00000248101, LOC101927572, THAP8, LINC00665, ZNF566, ZNF566-AS1, ZNF875, ZNF540, ZNF571, SIPA1L3, WDR87, DPF1, SPINT2, YIF1B, CATSPERG, GGN, LOC124904710, MAP4K1-AS1, ENSG00000267375, PAK4,
NCCRP1, GMFG, SAMD4B, AC011445.2, SUPT5H, PSMC4, PLD3, C19orf47, ENSG00000268975, RAB4B, ENSG00000171570, CCDC97, LOC105372401, AC243960.3, ENSG00000289298, PAFAH1B3, PRR19, RNU4-60P, PSG8-AS1, CEACAMP10, XRCC1, L34079.3, ZNF428, LYPD5, ZNF224,
ZNF225-AS1, ZNF225, ZNF226, AC138470.2, ZNF296, ERCC2, PPP1R13L, POLR1G, SIX5, SYMPK, FOXA3, IRF2BP1, MIR769, HIF3A, CALM3, ENSG00000279161, DACT3, ENSG00000269014, LOC124904731, CCDC9, AC008532.1, MEIS3, BICRA, AC010519.1, BICRA-AS2,
ENSG00000268465, LMTK3, RPL18, RASIP1, HSD17B14, GYS1, ENSG00000267099, ENSG00000268669, SNRNP70, HRC, RPS11, PTOV1, NR1H2, JOSD2, C19orf48P, KLK6, CTU1, ENSG00000268581, ENSG00000267990, ETFB, AC008750.5, AC018755.1, ENSG00000269388, SPACA6, ZNF649,
MIR6801, ENSG00000268015, ENSG00000123870, LOC137778871, ZNF320, CACNG7, MBOAT7, TSEN34, LENG8, LENG8-AS1, NCR1, PPP1R12C, AC010327.8, SYT5, IL11, U2AF2, AC008735.2, ZSCAN5A, ZSCAN5A-AS1, ZNF460, ZNF543, ZNF550, ZNF776, ZNF586, ENSG00000268750,
ZNF587, ZNF8-ERVK3-1, ZNF8-DT, ZNF8, ZSCAN22, LOC105372480, ZNF497, ENSG00000252211, ENSG00000268230, ENSG00000269054, ENSG00000267858, SH3YL1, ACP1, ENSG00000233684, ENSG00000224885, ADI1, LOC124907725, RPS7, LOC124907726, COLEC11, RSAD2, ID2, ID2-AS1, ADAM17, ENSG00000271855,
YWHAQ, TAF1B, AC010969.1, ENSG00000289033, ODC1, ENSG00000257135, PDIA6, LINC01954, LRATD1, DDX1, MYCNUT, RAD51AP2, SMC6, GEN1, PUM2, AC023137.1, LOC100507562, ENSG00000228999, LINC01884, RNU6-370P, TP53I3, ENSG00000286829, CENPO, PTRHD1, DNAJC27,
DNAJC27-AS1, KIF3C, PREB, TRIM54, MPV17, IFT172, FNDC4, SUPT7L, SLC4A1AP, LOC105374378, MRPL33, TRMT61B, MEMO1, DPY30, ENSG00000288937, SLC30A6, SLC30A6-DT, YIPF4, BIRC6, STRN, SULT6B1, CEBPZOS, PRKD3, LOC100419512, SIX2,
RHOQ, ATP6V1E2, CRIPT, PIGF, AC016722.1, TTC7A, MCFD2, BCYRN1, MSH6, FBXO11, LOC100506235, STON1-GTF2A1L, NRXN1, AC010967.2, CIMIP6, SPTBN1, PPIAP63, RNU6-612P, RPS4XP5, ENSG00000226756, LOC124906140, AC007403.1, LOC101927661, C1D, PPP3R1,
APLF, BMP10, ENSG00000283586, NFU1, OR7E91P, NAGK, AC007881.3, RPSAP28, DUSP11, C2orf78, DGUOK, TET3, MOB1A, SLC4A5, RTKN, SEMA4F, RPS28P5, LOC102724497, CTNNA2, ENSG00000213400, MAT2A, PARTICL, GGCX, VAMP8, RN7SL126P,
MIR6071, POLR1A, PTCD3, IMMT, AC009309.1, CHMP3, RNU2-63P, LOC105374852, EIF2AK3-AS1, IGKV3-7, ENSG00000261522, ENSG00000291025, FAHD2A, ENSG00000291176, STARD7, ENSG00000204685, CIAO1, LMAN2L, CNNM3, ENSG00000289135, AC017099.2, CRACDL, PDCL3, ENSG00000230140, RFX8,
LOC124900520, MRPS9, MRPS9-AS2, TSLIG2, ENSG00000272994, LINC02946, GACAT1, ENSG00000225328, SULT1C4, LIMS1-AS1, MTLN, ANAPC1, ENSG00000236307, TTL, CKAP2L, IL36A, RNU6-744P, DDX18, RN7SL111P, EN1, AC018866.1, NIFK, ENSG00000286481, VMA22, IMP4,
POTEE, ENSG00000285819, AJ239322.2, RNA5SP104, VDAC2P4, G3BP1P1, R3HDM1, ZRANB3, MIR128-1, LCT-AS1, MANEALP1, HNMT, LINC02631, EPC2, ENSG00000228236, MMADHC, MMADHC-DT, LINC01931, RBM43, CACNB4, ENSG00000283228, AC074099.1, NR4A2, GALNT5, AC005042.2,
MARCHF7, AC009961.1, TANK, ENSG00000224467, GCA, CSRNP3, NOSTRIN, PPIG, PHOSPHO2, CFAP210, ENSG00000213160, MYO3B, SP5, LINC01124, DCAF17, METTL8, LOC100289479, AC010894.3, ATF2, MIR933, AC096649.1, ATP5MC3, HOXD10, HOXD1, HAGLR,
MIR7704, HNRNPA3, AC079305.3, MIR4444-1, MIR6512, LOC124906145, AGPS, AGPS-DT, ENSG00000213962, RBM45, ENSG00000237298, ZNF385B, AC009478.1, SCHLAP1, ENSG00000226564, ENSG00000234595, PPP1R1C, DNAJC10, FRZB, NUP35, AC093639.3, ITGAV, HIBCH, ENSG00000290089, NAB1,
AC006460.2, GLS, AC073973.1, LINC01790, GTF3C3, PGAP1, ANKRD44-AS1, SF3B1, TYW5, MAIP1, SGO2, ENSG00000290906, BZW1, BZW1-AS1, FLACC1, STRADB, TMEM237, AC007279.2, CARF, WDR12, CYP20A1, ENSG00000289294, ABI2, SNORD51, SNORA41,
snoZ196, KLF7, LINC01802, CREB1, ENSG00000223433, FZD5, PIKFYVE, PTH2R, ENSG00000230695, TNS1-AS1, GPBAR1, TTLL4, ANKZF1, ATG9A, GMPPA, AC053503.5, ASIC4, STK11IP, LOC105373888, ENSG00000231802, ENSG00000224121, ENSG00000224826, TM4SF20, SCYGR2, ENSG00000231534,
AC009950.1, ITM2C, RNU1-93P, AC017104.1, ENSG00000289018, ENSG00000260622, MIR1471, EFHD1, UGT1A7, UGT1A1, SPP2, ENSG00000280744, LOC105373953, ILKAP, MIR4440, GPR35, ATG4B, THAP4, ING5, LINC03100, ENSG00000291147, AL034548.1, SIRPA, AL117335.1, DDRGK1,
ADISSP, AP5S1, PCNA, LINC00654, ENSG00000243961, MKKS, SLX4IP, MIR6870, JAG1, ENSG00000230990, AL109837.3, BTBD3, TASP1, BANF2, ZNF133, ENSG00000232675, CST9LP2, APMAP, AL035661.2, ABHD12, GINS1, NANP, ZNF337-AS1, ZNF337, ENSG00000226465,
FRG1CP, ENSG00000291100, TTLL9, TM9SF4, NOL4L, DNMT3B, CBFA2T2, CHMP4B, EIF2S2, AHCY, ITCH, ENSG00000289720, TP53INP2, LOC124900460, SPAG4, RBM39, ENSG00000289872, SCAND1, EPB41L1, DLGAP4, RBL1, RN7SL237P, SNHG11, RALGAPB, ENSG00000199691,
SACK1D, CHD6, SRSF6, ENSG00000288000, IFT52, Z98752.4, OSER1, LINC01260, TOMM34, PI3, SLPI, DBNDD2, UBE2C, PLTP, MMP9, CD40, EYA2, LOC100131496, AL031666.3, ENSG00000289848, ENSG00000289895, NCOA3, AL354813.1, ENSG00000234967, AL035106.1,
ARFGEF2, SNORD12, ENSG00000277967, SPATA2, SNAI1, LINC01273, CEBPB, RIPOR3, ADNP, ADNP-AS1, KCNG1, RPL36P1, CASS4, RTF2, AL133232.1, AL035541.1, CIMIP1, ANKRD60, MIR298, ENSG00000228340, LOC105376995, BX640514.1, KCNQ2, ZNF512B, PCMTD2,
ENSG00000290523, MIR125B2, MIR155HG, LINC00515, APP-DT, ENSG00000215317, USP16, AF129075.2, ENSG00000228817, EVA1C, LINC01690, IFNAR1, ENSG00000289238, USF1P1, IFNGR2, ENSG00000289939, LINC01426, AP000688.3, MORC3, AP000692.2, CHAF1B, CLDN14, AP000696.3, LOC105369308, TTC3,
PIGP, VPS26C, AP001412.1, KCNJ15, B3GALT5, AF064860.1, DSCAM-AS1, MX2, ZBTB21, ZNF295-AS1, AP001625.1, AIRE, CFAP410, AP001062.2, ENSG00000182912, KRTAP10-2, ADARB1, MIR6815, LINC01694, AJ011931.1, AP001476.2, CU104787.1, ENSG00000253691, ENSG00000253481, PEX26,
AC016027.1, ENSG00000288683, ESS2, ENSG00000260924, ENSG00000289481, SLC25A1, HIRA, AC000068.3, RPL8P5, ARVCF, DGCR8, DGCR6L, AC007663.3, RNY1P9, P2RX6, ENSG00000284130, BCRP2, TMEM191C, UBE2L3, YDJC, MIR130B, PPIL2, YPEL1, AP000553.8, PPM1F,
ENSG00000225741, IGLV6-57, IGLV10-54, IGLV9-49, ZNF280B, IGLV3-32, AC244250.4, ENSG00000274381, ENSG00000253234, IGLV4-3, BCR, BCRP8, ENSG00000215478, ZDHHC8BP, ENSG00000251357, SPECC1L, SPECC1L-ADORA2A, ENSG00000237601, KIAA1671-AS1, CRYBB2, ENSG00000223704, XBP1, Z93930.2, NEFH, AC000035.1,
ZMAT5, UQCR10, ASCC2, LIF, LIF-AS2, TBC1D10A, ENSG00000230137, GAL3ST1, MIR3200, SELENOM, RPS15AP37, PLA2G3, DRG1, DEPDC5, RFPL3S, LINC01399, AL049747.1, Z95114.4, Z95114.1, Z82215.1, AL022313.4, IFT27, C1QTNF6, GGA1, RN7SL385P,
DMC1, CBY1, FAM227A, AL021707.7, MGAT3-AS1, ENSG00000261202, SGSM3, ENSG00000235513, POLR3H, CSDC2, LOC105373044, DESI1, XRCC6, RNU6ATAC22P, CCDC134, AC254562.2, POLDIP3, Z93241.1, RNU12, MCAT, SAMM50, ENSG00000228807, PRR5, MIR1249, LINC01644,
BRD1, CHL1-AS1, SSUH2, ENSG00000291007, ENSG00000224808, CIDEC, CRELD1, EMC3, ENSG00000180385, ENSG00000291224, ENSG00000272410, AC018495.1, SLC6A1, ENSG00000290072, RPL32, BTD, GALNT15, RNU6-822P, ENSG00000289130, ENSG00000228791, EIF3KP2, RARB, ENSG00000213871, AC099535.2, ENSG00000230807,
CMTM7, CNOT10, PDCD6IP, PDCD6IP-DT, EXOG, DDTP1, LOC105377035, SLC25A38, AC104850.2, RPSA, EIF1B, ENTPD3-AS1, ENTPD3, ZNF619, ZNF621, AC122683.1, CTNNB1, VIPR1, SS18L2, SEC22C, NKTR, AC006059.4, ZNF660, LIMD1, CXCR6,
ENSG00000238013, KIF9, KLHL18, ENSG00000280173, MAP4, SLC25A20, NDUFAF3, MIR425, MIR191, DAG1, BSN, BSN-DT, APEH, RBM5-AS1, RASSF1, TMEM115, CISH, RBM15B, ABHD14B, ACY1, WDR82, AC097015.1, DCP1A, LRTM1, WNT5A,
APPL1, HESX1, SNRPB2P1, AC093418.1, FHIT, PRICKLE2, ADAMTS9-AS2, MAGI1, SUCLG2, SUCLG2-DT, AC109129.1, RNU6-712P, ENSG00000242911, DCBLD2, AC091212.1, ENSG00000184220, TFG, IFT57, HHLA2, TRAT1, ENSG00000241257, NECTIN2P1, ABHD10, BOC, USF3,
H2BP3, ENSG00000240002, TMEM39A, FAM162A, MIX23, SEC22A, HACD2, ENSG00000239523, LOC124906346, ENO1P3, MIR5092, ROPN1B, KLF15, NUP210P1, RNU2-37P, RUVBL1-AS1, AC112484.1, CIDECP2, ENSG00000290001, MBD4, IFT122, LINC02014, FAM86HP, ACP3, DNAJC13,
ENSG00000251614, UBA5, TOPBP1, ENSG00000291042, ENSG00000214283, CLDN18, NME9, CEP70, SLC25A36, KRT18P35, LRRC78P, RNF7, XRN1, DIPK2A, PLSCR2, PLSCR5, HPS3, ENSG00000243822, EIF2A, AADAC, ENSG00000238755, MME, AC104472.5, LINC00881, ENSG00000289409,
IQCJ-SCHIP1, SPTSSB, AC112770.1, MTND4LP10, ENSG00000242178, ENSG00000240033, PDCD10, SERPINI1, AC079822.1, ENSG00000206120, MECOM, SEC62, FHL1P1, ENSG00000289233, EIF5A2, PLD1, PIK3CA, PIK3CA-DT, LOC124900560, KCNMB3, ENSG00000145075, LINC03184, EIF3EP4, ABCC5, HTR3C,
HTR3E, RPS3P3, SNORD66, FAM131A, EPHB3, NMRAL2P, ENSG00000234548, LINC02052, ENSG00000226859, RFC4, RPL39L, LPP, UTS2B, ENSG00000223812, LOC124906319, HES1, ENSG00000289385, AC117469.1, CPN2, XXYLT1-AS2, RN7SL36P, ENSG00000225770, FBXO45, WDR53, ENSG00000232065,
ENSG00000232783, ENSG00000290936, ZNF595, ZNF718, ZNF876P, ZNF732, ZNF721, ABCA11P, PIGG, AC139887.5, TMEM175, GAK, SLC26A1, UVSSA, AC147067.1, NSD2, FAM193A, NOP14, GRK4, HGFAC, NSG1, ENSG00000286176, PPP2R2C, RNA5SP154, SLC2A9,
HS3ST1, ENSG00000287778, NKX3-2, CPEB2, CC2D2A, ENSG00000283219, RNA5SP157, PACRGL, MIR7978, RPL31P25, ENSG00000250039, SOD3, SEPSECS, ENSG00000281501, TBC1D19, LINC02506, ENSG00000248685, AL136537.1, LINC01258, LIAS, RPL9, UBE2K, MIR4802, RBM47, ENSG00000248780,
ENSG00000250906, TMEM33, ENSG00000249771, ATP8A1, ENSG00000260519, RPS2P21, NFXL1, FRYL, FIP1L1, ENSG00000282278, TMEM165, CLOCK, ENSG00000280285, AC013724.1, AC019133.1, ENSG00000248692, AC110809.1, UBA6, UBA6-DT, TMPRSS11BNL, ENSG00000291282, ENSG00000248763, UGT2B4, ENSG00000284695, CSN1S1,
COX18, RASSF6, ENSG00000249051, RCHY1, THAP6, RNU2-16P, NUP54, ENSG00000286074, SCARB2, FAM47E, CCDC158, NAA11, CFAP299, LOC124900890, ENSG00000250325, MIR575, LIN54, COPS4, HELQ, MRPS18C, AFF1, C4orf36, DMP1-AS1, ABCG2, AC107067.1,
FAM13A, AC104785.1, AC110800.1, AC019131.1, ADH7, LAMTOR3, SLC39A8, ENSG00000246560, CISD2, SLC9B1, CENPE, INTS12, CYP2U1, CYP2U1-AS1, SEC24B-AS1, CFI, ENSG00000285330, GAR1, GAR1-DT, AC093765.4, LINC02263, SNHG8, SNORA24, ENSG00000230671, BBS12,
ENSG00000224786, FGF2, AC093591.2, LARP1B, PGRMC2, AC082650.2, AC093916.1, NOCT, RN7SL382P, LOC105377451, MGST2, LINC02432, LINC02276, INPP4B, ENSG00000151611, ENSG00000249004, RNA5SP166, RNA5SP168, ENSG00000251249, LOC105377503, PPID, AC021134.1, CBR4, ENSG00000251445, NEK1,
AADAT, APOBEC3AP1, SAP30-DT, FBXO8, CEP44, AGA, AC020551.1, ENSG00000177822, ING2, ING2-DT, ENSG00000287349, CENPU, MIR3945, LRP2BP-AS1, RNU4-64P, AC107050.1, AC108865.1, FRG1, FRG1-DT, LINC01511, AC091932.1, MARCHF6, MIR4637, ZNF622, ENSG00000289112,
RETREG1, LINC02217, AC106744.1, GUSBP1, RNU6-1079P, SUB1, SLC45A2, LOC124900957, ENSG00000290548, TTC23L, TTC23L-AS1, RNU6-1190P, ENSG00000248577, DAB2, ENSG00000289699, ENSG00000251131, HMGCS1, TMEM267, AC114956.3, NNT, ENSG00000248092, AC022441.2, ARL15, ENSG00000288957, SNX18,
CDC20B, MIR449C, PLPP1, ANKRD55, DEPDC1B, ENSG00000287434, ERCC8, NDUFAF2, ERBIN, AC010359.3, LOC105379003, PIK3R1, CENPH, ENSG00000280187, CDK7, MCCC2, MAP1B, ENSG00000285804, MRPS27, PTCD2, ENSG00000242602, FCHO2, ENSG00000272081, LINC01332, NSA2,
GFM2, ENSG00000249157, HMGCR, AC008897.2, IQGAP2-AS1, F2R, ENSG00000225407, ZBED3, ZBED3-AS1, PDE8B, ENSG00000254310, RNU6-606P, MEF2C-AS1, ARSK, SKIC3, ERAP1, ENSG00000251513, RGMB, RGMB-AS1, RPS9P3, AC027315.1, GIN1, PPIP5K2, RN7SKP122, ENSG00000286882,
MAN2A1, ENSG00000271849, WDR36, ENSG00000224032, SNORA13, DCP2, TICAM2, ENSG00000249249, COMMD10, SRFBP1, CSNK1G3, ENSG00000288766, ENSG00000288890, LOC124901189, ALDH7A1, AC011416.3, PDLIM4, GDF9, UQCRQ, ENSG00000271128, DDX46, RNU6-1148P, SNORA74D, PROB1, STING1,
ENSG00000249689, ENSG00000286403, AC008667.1, SRA1, APBB3, MIR6831, TMCO6, PCDHA12, ENSG00000278915, PCDHGA3, PCDHGA11, RELL2, DELE1, PCDH12, RNU7-156P, ENSG00000249881, YIPF5, KCTD16, ENSG00000239602, LARS1, JAKMIP2-AS1, ENSG00000288774, SPINK14, AC022100.1, PDGFRB,
RPS14, SMIM3, ZNF300P1, GM2A, AC091962.1, AC010476.2, RNA5SP199, ENSG00000254163, CYFIP2, AC008676.1, ADAM19, AC091979.1, ENSG00000248626, C5orf58, NPM1, LOC105377727, ENSG00000254328, AC008632.1, OR1X1P, ENSG00000289731, ENSG00000290935, AC139493.2, NOP16, HIGD2A, MIR4281,
GRK6, ENSG00000279821, OR1X5P, LOC107986494, RUFY1, CANX, HMGB3P22, CBY3, SQSTM1, ZFP62, TRIM7, ENSG00000250900, AC008443.4, TRIM41, MIR4638, RACK1, SNORD95, RNU6-705P, WRNIP1, SERPINB1, AL445309.1, LOC100507336, RPS25P7, ENSG00000260239, AL162718.1,
LYRM4-AS1, AL359643.2, FARS2-AS2, ENSG00000219986, RREB1, AL139095.5, EEF1E1, ENSG00000265818, ENSG00000183674, ENSG00000229401, TMEM14C, MAK, SYCP2L, NEDD9, ENSG00000233656, LOC101928253, EDN1, ENSG00000286277, ENSG00000234261, MYLIP, ENSG00000219314, DEK, RNU6-263P, ENSG00000289981, CDKAL1,
SOX4, ENSG00000286954, H1-4, ENSG00000291338, H2BC5, ENSG00000289117, H3C4, H2AC9P, H4C6, H3C9P, BTN2A3P, HCG11, LOC105374988, ENSG00000287966, ZNF391, H3C10, H4C11, H1-5, H2BC17, H2AC17, ZKSCAN8, ENSG00000273712, ZKSCAN3, OR2P1P, ENSG00000224312,
TRIM31-AS1, TRIM26, TRIM39, HCG18, ENSG00000270604, TCF19, CCHCR1, POU5F1, AL662844.3, LINC01149, MICB-DT, PRRC2A, ENSG00000289375, APOM, BAG6, C2, WHR1, DXO, FKBPL, AL662884.1, HLA-DRB5, ENSG00000250264, HLA-DMB, ENSG00000230313, MIR219A1,
PFDN6, WDR46, MIR6834, TAPBP, MIR7159, TEAD3, ENSG00000288747, SRSF3, CDKN1A, DINOL, MTCH1, ENSG00000229559, MIR4462, ZFAND3, ZFAND3-DT, LOC100128655, ENSG00000237947, LINC01276, TAF8, ENSG00000289216, PPP2R5D, PPP2R5D-DT, KLHDC3, MEA1, ENSG00000219222,
GTPBP2, LOC124901321, SCIRT, TMEM63B, MRPL14, SLC29A1, ENSG00000272442, AARS2, RUNX2, CENPQ, MMUT, CRISP1, DEFB133, DEFB113, TIAL1P1, PAQR8, LOC730101, BEND6, MIR548U, ENSG00000237643, AL035467.2, RIMS1, ENSG00000226840, MTO1, LOC124901509,
ENSG00000217488, LCAL1, AL078599.2, TENT5A, TPBG, ENSG00000286875, ENSG00000287294, PKMP3, RPL7P29, ENSG00000111850, SLC35A1, AKIRIN2, RNGTT, ENSG00000280277, ENSG00000289931, ENSG00000226455, MANEA, MANEA-DT, POU3F2, USP45, ASCC3, ENSG00000260000, HACE1, ENSG00000271099, LIN28B,
RNU6-1106P, RNU6-527P, CDK19, GTF3C6, REV3L, TRAF3IP2-AS1, FYN, RWDD1, ENSG00000289304, GOPC, CEP85L, SERINC1, ENSG00000279114, VIM2P, AL356124.2, SAMD3, TMEM200A, TAAR3P, VNN3P, AL032821.1, AL023693.1, PDE7B, COX5BP2, BCLAF1, ENSG00000216519,
ENSG00000220412, ENSG00000226004, ENSG00000229922, HEBP2, ENSG00000215878, AL031772.1, PEX3, RNA5SP221, ENSG00000229036, EPM2A, AL023806.1, STXBP5, AL033504.1, AL031056.1, ZC3H12D, LATS1, LOC645967, RAET1K, PPP1R14C, ENSG00000201628, ZBTB2, ESR1, SYNE1-AS1, RNA5SP223, ENSG00000217372,
MTRF1L, SCAF8, TIAM2, TFB1M, SNX9-AS1, SRP72P2, RSPH3, TAGAP-AS1, AL078604.4, IGF2R, RN7SL366P, RNU6-730P, RAMACL, AL136129.1, AL135910.1, ERMARD, DYNLT2, FAM157D, LINC03014, LINC03015, ENSG00000249852, PRKAR1B, GPR146, LFNG, GNA12,
ENSG00000188365, AC093620.1, TNRC18, ENSG00000290091, ENSG00000235944, ENSG00000291099, FAM220A, SMIM10L3, ENSG00000290835, CCZ1B, LOC107986763, AC007128.2, TMEM106B, ARL4A, BZW2, AC073333.1, ITGB8, TOMM7, ENSG00000286703, TRA2A, FAM221A, AC006026.3, PALS2, ENSG00000288962, HOXA1,
ENSG00000276528, ENSG00000274396, ENSG00000274864, ENSG00000276771, ENSG00000236569, TAX1BP1, TAX1BP1-AS1, CPVL-AS2, AC007285.2, MIR550A1, MIR550B1, GARS1, INMT, INMT-MINDY4, MINDY4, AC004691.1, ITPRID1, FKBP9, NT5C3A, RPS29P14, BBS9, RP9, AC007349.4, AC007349.1, ELMO1,
GPR141, ENSG00000290149, STARD3NL, TRGV11, TRGV7, ENSG00000226212, TRG-AS1, VPS41, YAE1-DT, YAE1, MPLKIP, SUGCT, C7orf25, PSMA2, MRPL32, ENSG00000256646, COA1, MRPS24, POLM, POLD2, PPIA, NACAD, SEPTIN7P2, ENSG00000291208, RNU6-241P,
LINC03209, TNS3, LINC01446, LANCL2, CCT6A, ZNF727, ENSG00000285544, ENSG00000289108, ENSG00000282381, AC114501.3, ENSG00000272693, RNU6-912P, ENSG00000179342, RABGEF1P1, ENSG00000289015, RABGEF1, AC027644.3, TMEM248, RN7SL43P, SBDS, RN7SL377P, POM121, AC211476.2, BUD23, DNAJC30,
GTF2IRD2, GTF2IRD2B, PMS2P2, STAG3L1, CCDC146-AS1, ENSG00000251276, MAGI2-AS3, GATAD1, TMBIM7P, TFPI2, ENSG00000234695, AC003092.1, PPP1R9A-AS1, PDK4, SLC25A13, SEM1, TAC1, ASNS, TECPR1, MIR3609, ARPC1A, ENSG00000284292, LOC105375421, ZBED8L, TRIM4,
TAF6, CNPY4, RPL7P60, LAMTOR4, ENSG00000288976, MIR4658, PCOLCE-AS1, MOSPD3, EPHB4, SRRT, SERPINE1, CLDN15, CUX1, ENSG00000252824, ENSG00000278586, PRKRIP1, ENSG00000224415, ENSG00000279482, LHFPL3-AS1, RINT1, ENSG00000280439, CCDC71L, HBP1, DUS4L, DUS4L-BCAP29,
BCAP29, AC004839.2, LAMB1, DNAJB9, THAP5, LOC105375448, DOCK4, ZNF277, TMEM168, AC073626.1, ENSG00000243243, FAM3C, RNU6-11P, POT1, ENSG00000236105, LRRC4, ENSG00000228700, ENSG00000280828, RNU6-177P, RNA5SP242, RNA5SP243, ATP6V1F, FLNC-AS1, TSPAN33, AC011005.4,
STRIP2, AC084864.1, UBE2H, ENSG00000244036, ENSG00000274500, ENSG00000278055, MIR6133, AC009276.1, AC083862.3, NUP205, TRIM24, FMC1, FMC1-LUC7L2, LUC7L2, TBXAS1, SLC37A3, DENND2A, ENSG00000285904, BRAF, AC004918.4, TRBV12-4, TRBV27, PRSS3P1, PRSS2, AC245427.1,
TMEM139, TCAF1, ENSG00000290816, CUL1, AC005229.4, ZNF783, ATP6V0E2, ATP6V0E2-AS1, LINC00996, ENSG00000289470, AOC1, NOS3, ATG9B, CDK5, LOC128092247, SMARCD3, PRKAG2, ENSG00000290095, AC099552.5, ENSG00000278998, SHH, LMBR1, MNX1, ENSG00000243479, AC006967.3,
ENSG00000289418, DYNC2I1, ENSG00000288985, FBXO25, ERICH1, ANGPT2, ENSG00000255128, AC114550.2, AC087269.3, ERI1, RNU7-55P, LOC105379230, XKR6, AF131215.7, TDH-AS1, TDH, ENSG00000255556, TUSC3, CCT3P1, AC025062.3, LOC124900256, RPL30P9, SLC39A14, RHOBTB2-AS1, SLC25A37,
ENSG00000253832, GNRH1, ENSG00000254178, AC011726.3, TRIM35, PTK2B, MIR3622B, ENSG00000279302, MIR3622A, LOC107986935, DCTN6, DCTN6-DT, TAGLN2P2, GTF2E2, UBXN8, AC067838.1, TTI2, SNORD13, MTND5P41, ENSG00000280064, STAR, ENSG00000289104, AC067817.2, TCIM, GINS4,
RPL17P30, SPIDR, ENSG00000289275, ENSG00000253702, AC013701.2, SNTG1, LINC02984, AC018607.1, ENSG00000248578, CHCHD7, PLAG1, BPNT2, CHD7, AC022182.1, ENSG00000254120, ENSG00000253173, IL7, ENSG00000285744, RN7SL41P, LOC105375924, AC060765.1, RBIS, OSGIN2, CALB1, TMEM64,
IRF5P1, RBM12B, RBM12B-DT, RBM12B-AS1, RAD54B, INTS8, TP53INP1, PLEKHF2, MTERF3, PTDSS1, CPQ, LAPTM4B, ENSG00000270682, RNU6-1092P, RPS20P23, NACA4P, NCALD, RIMS2, AC012564.1, OXR1, ENSG00000248050, ENSG00000241385, LINC01608, AC024996.1, AC105177.1,
EIF3H, EXT1, DEPTOR, ENSG00000245330, MTBP, MRPL13, SNTB1-AS2, ENSG00000271219, LINC02855, AC068228.3, SACK1A, LOC124902101, NTAQ1, FER1L6-AS1, AC100871.2, ENSG00000250727, ENSG00000278324, MIR1206, ENSG00000254255, ZFAT, MIR30B, AC083843.2, KHDRBS3, RNU1-35P, PTP4A3,
LOC124900270, JRK, NAPRT, ENSG00000279605, EPPK1, SPATC1, CYC1, SHARPIN, MAF1, ADCK5, VPS28, ZNF251, ZNF34, ZNF16, ENSG00000255530, RPL12P25, RFX3, ENSG00000232104, ENSG00000288963, CDC37L1, CDC37L1-DT, BRD10, MIR4665, AL161443.1, AL354694.1,
DMAC1, AL135923.1, BNC2-AS1, CNTLN, AL391834.2, AL591222.1, ENSG00000277653, AL157937.1, LINC01241, IFNK, MOB3B, ENSG00000285103, C9orf72, MTCO3P30, B4GALT1-AS1, SUGT1P1, PRSS3P4, AL356489.2, AL356489.1, ENSG00000227383, ENSG00000279336, ENSG00000232983, RPP25L, ENSG00000288583, FANCG,
PIGO, PIGO-AS1, STOML2, ENSG00000288586, MSMP, AL133410.2, HRCT1, RECK, GNE, ENSG00000288571, MIR4476, TRMT10B, EXOSC3, DCAF10, ENSG00000226055, SHB, PABIR1, SMC5, ENSG00000268364, MIR204, CYP1D1P, ANXA1, ENSG00000233526, ENSG00000290551, ENSG00000273806,
FRMD3, RMI1, NAA35, TUT7, CTSL, ENSG00000237747, CDK20, NXNL2, SHC3, SECISBP2, ENSG00000278382, NFIL3, AL157827.2, NINJ1, AL390760.1, FAM120AOS, PCAT7, ERCC6L2-AS1, ERCC6L2, RNA5SP289, HSD17B3, PRXL2C, MIR1302-8, CORO2A, ERP44,
INVS, NIPSNAP3A, TMEM38B, ENSG00000230030, ELP1, ABITRAM, MUSK, MIR7702, LOC105376219, PTGR1, DNAJC25, DNAJC25-GNG10, LRRC37A5P, RNU6-1013P, SUSD1, ENSG00000225513, HSDL2, ENSG00000250068, SNX30, ENSG00000271631, BSPRY, AL138895.1, TNFSF15, TRIM32, ASTN2,
STOM, LOC102723324, RBM18, MRRF, PDCL, ZBTB6, ZBTB26, STRBP, ADGRD2, PPP6C, RABEPK, MAPKAP1, ANGPTL2, ZNF79, TTC16, PTRH1, MIR3960, MIR2861, FPGS, ENSG00000234771, SET, ENSG00000223478, ZER1, LRRC8A, KYAT1,
ENSG00000204055, ASB6, C9orf78, USP20, GPRACR, NCS1, EXOSC2, ABL1, LOC128092248, ENSG00000236658, LOC124900284, ENSG00000285287, MED27, GTF3C5, RALGDS, AL669970.2, LOC105376314, LINC01502, ENSG00000238058, UBAC1, CARD9, ENSG00000289701, LINC01451, MT-ATP6, MT-CO3,
MT-TK, MT-ATP8, MT-ND6, MT-CYB, MT-TE, MT-TT, MT-TP, CRLF2, ARSD, VCX, RNA5SP499, ENSG00000282300, CLCN4, RN7SKP290, ENSG00000229083, ENSG00000289959, LINC02154, AC003035.2, ENSG00000285602, CA5BP1, SCML1, PPEF1, PDHA1, SMS, CXorf58,
APOO, ENSG00000289472, SYTL5, USP9X, ENSG00000270069, ENSG00000215286, SUV39H1, RNU6-29P, ACAA2P1, ENSG00000279155, GRIPAP1, SHROOM4, NUDT11, ENSG00000224556, SSX8P, TSR2, LOC100421746, AMER1, AL356317.2, ZC4H2, YIPF6, ENSG00000289038, STARD8, EDA, KIF4A,
PDZD11, NONO, TAF1, ENSG00000223650, ATRX, KAT7P1, RPL36A, RPL36A-HNRNPH2, AL035427.1, AL035427.2, GPRASP3, MTND2P2, MTND1P32, RAB40A, TSC22D3, CAPN6, RNU6-648P, ZCCHC12, SLC25A5, SLC25A5-AS1, STEEP1, SEPTIN6, UPF3B, LAMP2, CUL4B,
MCTS1, C1GALT1C1, ZDHHC9, AIFM1, AL139234.1, ENSG00000228450, ENSG00000228372, RNU6-320P, MCF2, ENSG00000201912, XRCC6P2, MAMLD1, CD99L2, MIR105-2, NSDHL, CETN2, LOC105373373, ENSG00000063587, BGN, ABCD1, ATP6AP1, ATP6AP1-DT, PLXNA3, SLC10A3, MPP1,
ELOCP24
